Organism: Homo sapiens
Source: Harmonizome dataset GeneRIF Biological Term Annotations
Set type: biological term
Association: gene-biological term associations from literature-supported statements describing functions of genes
Measurement: association by literature curation

Genes (45):
- ADH1B (alcohol dehydrogenase 1B (class I), beta polypeptide)
- ADH1C (alcohol dehydrogenase 1C (class I), gamma polypeptide)
- ALDH2 (aldehyde dehydrogenase 2 family member)
- AR (androgen receptor)
- CFTR (CF transmembrane conductance regulator)
- CXCL1 (C-X-C motif chemokine ligand 1)
- CYP1A1 (cytochrome P450 family 1 subfamily A member 1)
- CYP2E1 (cytochrome P450 family 2 subfamily E member 1)
- DBH (dopamine beta-hydroxylase)
- DBI (diazepam binding inhibitor, acyl-CoA binding protein)
- DRD1 (dopamine receptor D1)
- DRD2 (dopamine receptor D2)
- DRD3 (dopamine receptor D3)
- DRD4 (dopamine receptor D4)
- GABRB3 (gamma-aminobutyric acid type A receptor subunit beta3)
- GABRG3 (gamma-aminobutyric acid type A receptor subunit gamma3)
- GH1 (growth hormone 1)
- GHRL (ghrelin and obestatin prepropeptide)
- GRIN1 (glutamate ionotropic receptor NMDA type subunit 1)
- GRIN2A (glutamate ionotropic receptor NMDA type subunit 2A)
- GRIN2B (glutamate ionotropic receptor NMDA type subunit 2B)
- GSK3B (glycogen synthase kinase 3 beta)
- GSTM1 (glutathione S-transferase mu 1)
- GSTP1 (glutathione S-transferase pi 1)
- GSTT1 (glutathione S-transferase theta 1)
- HFE (homeostatic iron regulator)
- HTR2A (5-hydroxytryptamine receptor 2A)
- HTR3B (5-hydroxytryptamine receptor 3B)
- IGF1 (insulin like growth factor 1)
- LEP (leptin)
- MAOA (monoamine oxidase A)
- MDK (midkine)
- MMP3 (matrix metallopeptidase 3)
- MMP9 (matrix metallopeptidase 9)
- MTHFR (methylenetetrahydrofolate reductase)
- NPY (neuropeptide Y)
- OPRL1 (opioid related nociceptin receptor 1)
- OPRM1 (opioid receptor mu 1)
- SLC1A3 (solute carrier family 1 member 3)
- SLC6A3 (solute carrier family 6 member 3)
- SLC6A4 (solute carrier family 6 member 4)
- SOD1 (superoxide dismutase 1)
- SOD2 (superoxide dismutase 2)
- ST6GAL1 (ST6 beta-galactoside alpha-2,6-sialyltransferase 1)
- TP53 (tumor protein p53)

Gene list: alcoholics
